Organism: Homo sapiens
Source: Enrichr library Jensen DISEASES
Set type: genes associated with a disease
Resource: http://diseases.jensenlab.org/

Genes (18):
- SLC7A5 (solute carrier family 7 member 5)
- F10 (coagulation factor X)
- DCXR (dicarbonyl and L-xylulose reductase)
- SLC7A10 (solute carrier family 7 member 10)
- SLC6A19 (solute carrier family 6 member 19)
- PREPL (prolyl endopeptidase like)
- SLC7A11 (solute carrier family 7 member 11)
- AASS (aminoadipate-semialdehyde synthase)
- PPM1B (protein phosphatase, Mg2+/Mn2+ dependent 1B)
- SLC6A18 (solute carrier family 6 member 18)
- SLC7A14 (solute carrier family 7 member 14)
- SLC7A9 (solute carrier family 7 member 9)
- SLC3A1 (solute carrier family 3 member 1)
- SLC7A7 (solute carrier family 7 member 7)
- ATP6V0A4 (ATPase H+ transporting V0 subunit a4)
- SLC3A2 (solute carrier family 3 member 2)
- SLC7A13 (solute carrier family 7 member 13)
- ADCY10 (adenylate cyclase 10)

Set: Cystinuria
